Organism: Homo sapiens
Source: Enrichr library Elsevier Pathway Collection
Set type: genes taking part in a curated pathway
Resource: http://www.transgene.ru/disease-pathways/

Genes (12):
AKT1, CAMK2A, GRIA1, GRIA2, GRIA4, GRIK3, NFKBIA, NOS1, NOS1AP, NOS2, PDPK1, RASD1

Gene set: nNOS (NOS1) and iNOS (NOS2) Activation via Glutamate
